Organism: Homo sapiens
Source: DisGeNET, all sources
Class: Finding

Score 0.1 to 0.3 (7):
GABRA1, GABRB3, GABRG2, SLC2A1, JRK, CACNA1H, POMGNT1

Disease: Uncontrolled eye movements
UMLS: C1854686
